Set: KEGG_COLORECTAL_CANCER
Species: Homo sapiens
Database: MSigDB 2026.2.Hs, KEGG legacy pathways
Description: Colorectal cancer. Classically, colorectal cancer (CRC) has been believed to develop from normal mucosa through the premalignant adenoma by the step-wise accumulation of mutations. All CRC display either microsatellite instability (MSI) or chromosome instability (CIN). MSI occurs in 15% of colon cancers and results from inactivation of the DNA mismatch repair (MMR) system by either MMR gene mutations or hypermethylation of the MLH1 promoter. MSI promotes tumorigenesis through generating mutations in target genes that possess coding microsatellite repeats, such as beta-catenin, TGFBR2 and BAX. CIN is found in the majority of colon cancers and leads to a different pattern of gene alterations that contribute to tumor formation. Genes involved in CIN are those coding for APC, K-ras, SMAD4 and p53.
Exact source: hsa05210

Members (62):
AKT1, AKT2, AKT3, APC, APC2, APPL1, ARAF, AXIN1, AXIN2, BAD, BAX, BCL2, BIRC5, BRAF, CASP3, CASP9, CCND1, CTNNB1, CYCS, DCC, FOS, GSK3B, JUN, KRAS, LEF1,
MAP2K1, MAPK1, MAPK10, MAPK3, MAPK8, MAPK9, MLH1, MSH2, MSH3, MSH6, MYC, PIK3CA, PIK3CB, PIK3CD, PIK3CG, PIK3R1, PIK3R2, PIK3R3, PIK3R5, RAC1, RAC2, RAC3, RAF1, RALGDS, RHOA,
SMAD2, SMAD3, SMAD4, TCF7, TCF7L1, TCF7L2, TGFB1, TGFB2, TGFB3, TGFBR1, TGFBR2, TP53
